Organism: Mus musculus
Source: miEAA, miRTarBase mature

microRNAs (1):
mmu-miR-124-3p

microRNA set: Ppp1r15a
